piccolo-bassoon transport vesicle
Rattus norvegicus, Gene Ontology annotations

A cytoplasmic dense-core vesicle that transports a range of proteins including piccolo, bassoon, N-cadherin and syntaxin. The transported proteins may be associated with the external side of the vesicle, rather than being contained within the vesicle, therefore forming an aggregate of vesicle and proteins. Piccolo-bassoon transport vesicles (or PTVs) range in size from approximately 80 nm in diameter for dense core vesicles to 130 nm by 220 nm in area for aggregates. They are packaged via the trans-Golgi network before being transported through the axon.

Identifier: GO:1990257
Parent terms: is a transport vesicle
Aspect: cellular component
Evidence codes: IDA direct assay

Genes annotated directly (2):
- Bsn (bassoon (presynaptic cytomatrix protein)): located in, IDA (part of insect embryonic brain) PMID:19380881
- Dync1i1 (dynein cytoplasmic 1 intermediate chain 1): colocalizes with, IDA (part of hippocampal neuron) PMID:19380881
